Organism: Homo sapiens
Source: Probes & Drugs

Targets (7):
- CYP1A2 (cytochrome P450 family 1 subfamily A member 2): biochemical pActivity 5.0
- CYP3A4 (cytochrome P450 family 3 subfamily A member 4): biochemical pActivity 4.48
- CYP2C9 (cytochrome P450 family 2 subfamily C member 9): biochemical pActivity 4.68
- BACE2 (beta-secretase 2): inhibitor; biochemical pActivity 8.02
- KCNH2 (potassium voltage-gated channel subfamily H member 2): cellular pActivity 6.3
- CYP2D6 (cytochrome P450 family 2 subfamily D member 6 (gene/pseudogene)): biochemical pActivity 4.82
- BACE1 (beta-secretase 1): inhibitor; biochemical pActivity 8.56; cellular pActivity 8.96; drug target

Compound: atabecestat
